fear
Homo sapiens, Harmonizome dataset GeneRIF Biological Term Annotations

Set type: biological term
Association: gene-biological term associations from literature-supported statements describing functions of genes
Measurement: association by literature curation

Genes (30):
ADCYAP1R1, APOE, APP, ASIC1, BDNF, CACNA1C, CAMK2N2, CNR1, COMT, CRHR1, DRD2, DRD4, EFHC2, GRIN2A, H4C16, MC1R, NCAM1, NPSR1, NR3C1, NRGN, OPRK1, OPRL1, PDYN, PRKACA, PTH2,
PTH2R, SLC6A3, SLC6A4, SOD1, STMN1
